Organism: Homo sapiens
Source: DISEASES (Jensen lab), knowledge channel; confidence from 1 to 5

Genes annotated directly (1):
- FLT4 (fms related receptor tyrosine kinase 4): confidence 5, MedlinePlus

Term: ICD10:Q820
